Non-receptor tyrosine-protein kinase TNK1 (TNK1)
Therapeutic Target Database, literature-reported target

Gene: TNK1
Synonyms: CD38 negative kinase 1
EC number: EC 2.7.10.2
Function: Involved in negative regulation of cell growth. Has tumor suppressor properties. Plays a negative regulatory role in the Ras-MAPK pathway. May function in signaling pathways utilized broadly during fetal development and more selectively in adult tissues and in cells of the lymphohematopoietic system. Could specifically be involved in phospholipid signal transduction.

Drugs by highest clinical status
Investigative: XMD8-92 (inhibitor)
